voltage-gated monoatomic anion channel activity
Candida albicans SC5314, Gene Ontology annotations

Enables the transmembrane transfer of an anion by a voltage-gated channel. An anion is a negatively charged ion. A voltage-gated channel is a channel whose open state is dependent on the voltage across the membrane in which it is embedded.

Identifier: GO:0008308
Parent terms: is a voltage-gated monoatomic ion channel activity; is a monoatomic anion channel activity
Child terms with annotated genes: voltage-gated chloride channel activity (3)
Aspect: molecular function
Evidence codes: IBA biological aspect of ancestor

Genes annotated directly (1):
- POR1 (porin): enables, IBA

Further genes annotated to more specific terms (3):
- CAALFM_C304360WA (uncharacterized protein)
- CAALFM_C604370WA (uncharacterized protein)
- GEF2 (Gef2p)
